# purine nucleoside metabolic process

Organism: Xenopus tropicalis
Source: Gene Ontology annotations
Aspect: biological process
Evidence codes: IBA biological aspect of ancestor

The chemical reactions and pathways involving one of a family of organic molecules consisting of a purine base covalently bonded to a sugar ribose (a ribonucleoside) or deoxyribose (a deoxyribonucleoside).

Genes annotated directly (2):
- macrod1 (MACRO domain containing 1): involved in, IBA
- macrod2 (MACRO domain containing 2): involved in, IBA

Further genes annotated to more specific terms (17):
- ada (adenosine deaminase)
- ada.2 (adenosine deaminase, gene 2)
- ada2 (adenosine deaminase 2)
- adi1 (acireductone dioxygenase 1)
- adk (adenosine kinase)
- ahcy (adenosylhomocysteinase)
- ahcyl2 (adenosylhomocysteinase-like 2)
- apip (APAF1 interacting protein)
- enoph1 (enolase-phosphatase 1)
- hprt1 (hypoxanthine phosphoribosyltransferase 1)
- mapda (N6-Methyl-AMP deaminase)
- mri1 (methylthioribose-1-phosphate isomerase 1)
- mtap (methylthioadenosine phosphorylase)
- nt5c1a (5'-nucleotidase, cytosolic IA)
- pgm2 (phosphoglucomutase 2)
- pnp (purine nucleoside phosphorylase)
- prtfdc1 (phosphoribosyl transferase domain containing 1)

Identifier: GO:0042278
Synonyms: purine nucleoside metabolism
Parent terms: is a nucleoside metabolic process; is a purine-containing compound metabolic process
Child terms with annotated genes: purine nucleoside catabolic process (5); purine nucleoside biosynthetic process (8); purine deoxyribonucleoside metabolic process (1); purine ribonucleoside metabolic process (17)
